# specific granule deficiency

Organism: Homo sapiens
Source: GenCC gene-disease validity submissions

Genes (2):
- CEBPE (CCAAT enhancer binding protein epsilon): supportive (autosomal recessive, Orphanet) PMID:10359588
- SMARCD2 (SWI/SNF related BAF chromatin remodeling complex subunit D2): supportive (autosomal recessive, Orphanet) PMID:28369036

Identifier: MONDO:0009506
